# ventral surface of cell

Organism: Mus musculus
Source: Gene Ontology annotations
Aspect: cellular component
Evidence codes: ISO sequence orthology

The surface of a migrating cell that is in contact with the substratum or cell layer.

Genes annotated directly (1):
- Arpc2 (actin related protein 2/3 complex, subunit 2): located in, ISO

Identifier: GO:0061835
Parent terms: is a cellular anatomical structure; part of cell surface
